# GTF2F1 (general transcription factor IIF subunit 1) (part 3 of 6)

Organism: Homo sapiens
Source: GTRD 20.06
Method: at least one ChIP-seq meta-cluster of the factor in the promoter, -1000 to +100 bp from the transcription start site

Bound genes, continued:
ENSG00000255182, ENSG00000255198, ENSG00000255234, ENSG00000255236, ENSG00000255254, ENSG00000255292, ENSG00000255326, ENSG00000255329, ENSG00000255339, ENSG00000255432, ENSG00000255439, ENSG00000255507, ENSG00000255508, ENSG00000255513, ENSG00000255517, ENSG00000255533, ENSG00000255568, ENSG00000255585, ENSG00000255606, ENSG00000255641, ENSG00000255663, ENSG00000255790, ENSG00000255835, ENSG00000255872, ENSG00000255921,
ENSG00000255966, ENSG00000255992, ENSG00000256007, ENSG00000256028, ENSG00000256030, ENSG00000256073, ENSG00000256100, ENSG00000256164, ENSG00000256206, ENSG00000256221, ENSG00000256276, ENSG00000256377, ENSG00000256407, ENSG00000256500, ENSG00000256514, ENSG00000256566, ENSG00000256591, ENSG00000256594, ENSG00000256632, ENSG00000256646, ENSG00000256681, ENSG00000256825, ENSG00000256826, ENSG00000256861, ENSG00000256950,
ENSG00000256966, ENSG00000256982, ENSG00000257052, ENSG00000257126, ENSG00000257129, ENSG00000257135, ENSG00000257137, ENSG00000257155, ENSG00000257221, ENSG00000257252, ENSG00000257303, ENSG00000257327, ENSG00000257355, ENSG00000257379, ENSG00000257433, ENSG00000257488, ENSG00000257489, ENSG00000257512, ENSG00000257718, ENSG00000257767, ENSG00000257800, ENSG00000257808, ENSG00000257818, ENSG00000257830, ENSG00000257839,
ENSG00000257852, ENSG00000257878, ENSG00000257921, ENSG00000257954, ENSG00000258012, ENSG00000258017, ENSG00000258038, ENSG00000258072, ENSG00000258082, ENSG00000258101, ENSG00000258168, ENSG00000258186, ENSG00000258256, ENSG00000258285, ENSG00000258311, ENSG00000258325, ENSG00000258373, ENSG00000258376, ENSG00000258384, ENSG00000258404, ENSG00000258446, ENSG00000258457, ENSG00000258465, ENSG00000258474, ENSG00000258503,
ENSG00000258527, ENSG00000258539, ENSG00000258568, ENSG00000258653, ENSG00000258655, ENSG00000258658, ENSG00000258665, ENSG00000258674, ENSG00000258677, ENSG00000258689, ENSG00000258691, ENSG00000258704, ENSG00000258728, ENSG00000258741, ENSG00000258777, ENSG00000258790, ENSG00000258881, ENSG00000258924, ENSG00000258941, ENSG00000258957, ENSG00000258968, ENSG00000258982, ENSG00000258999, ENSG00000259003, ENSG00000259053,
ENSG00000259054, ENSG00000259060, ENSG00000259080, ENSG00000259088, ENSG00000259098, ENSG00000259132, ENSG00000259164, ENSG00000259171, ENSG00000259215, ENSG00000259235, ENSG00000259251, ENSG00000259265, ENSG00000259316, ENSG00000259338, ENSG00000259346, ENSG00000259347, ENSG00000259349, ENSG00000259353, ENSG00000259354, ENSG00000259424, ENSG00000259425, ENSG00000259441, ENSG00000259461, ENSG00000259467, ENSG00000259474,
ENSG00000259522, ENSG00000259579, ENSG00000259581, ENSG00000259595, ENSG00000259603, ENSG00000259621, ENSG00000259635, ENSG00000259641, ENSG00000259657, ENSG00000259685, ENSG00000259687, ENSG00000259699, ENSG00000259709, ENSG00000259712, ENSG00000259717, ENSG00000259738, ENSG00000259753, ENSG00000259755, ENSG00000259784, ENSG00000259788, ENSG00000259826, ENSG00000259827, ENSG00000259843, ENSG00000259867, ENSG00000259899,
ENSG00000259943, ENSG00000259984, ENSG00000260000, ENSG00000260007, ENSG00000260018, ENSG00000260051, ENSG00000260057, ENSG00000260081, ENSG00000260093, ENSG00000260101, ENSG00000260148, ENSG00000260156, ENSG00000260170, ENSG00000260173, ENSG00000260213, ENSG00000260219, ENSG00000260233, ENSG00000260249, ENSG00000260274, ENSG00000260281, ENSG00000260282, ENSG00000260285, ENSG00000260338, ENSG00000260342, ENSG00000260352,
ENSG00000260404, ENSG00000260420, ENSG00000260430, ENSG00000260475, ENSG00000260488, ENSG00000260493, ENSG00000260498, ENSG00000260519, ENSG00000260521, ENSG00000260526, ENSG00000260537, ENSG00000260565, ENSG00000260572, ENSG00000260608, ENSG00000260657, ENSG00000260669, ENSG00000260702, ENSG00000260714, ENSG00000260729, ENSG00000260735, ENSG00000260774, ENSG00000260778, ENSG00000260806, ENSG00000260837, ENSG00000260851,
ENSG00000260870, ENSG00000260874, ENSG00000260908, ENSG00000260924, ENSG00000260927, ENSG00000260991, ENSG00000260992, ENSG00000261002, ENSG00000261029, ENSG00000261067, ENSG00000261071, ENSG00000261094, ENSG00000261130, ENSG00000261147, ENSG00000261197, ENSG00000261202, ENSG00000261215, ENSG00000261220, ENSG00000261226, ENSG00000261239, ENSG00000261242, ENSG00000261259, ENSG00000261348, ENSG00000261416, ENSG00000261420,
ENSG00000261423, ENSG00000261427, ENSG00000261431, ENSG00000261439, ENSG00000261459, ENSG00000261472, ENSG00000261485, ENSG00000261514, ENSG00000261553, ENSG00000261575, ENSG00000261645, ENSG00000261717, ENSG00000261761, ENSG00000261832, ENSG00000261863, ENSG00000261868, ENSG00000261884, ENSG00000261886, ENSG00000262001, ENSG00000262099, ENSG00000262302, ENSG00000262304, ENSG00000262481, ENSG00000262539, ENSG00000262560,
ENSG00000262583, ENSG00000262587, ENSG00000262633, ENSG00000262660, ENSG00000262728, ENSG00000262801, ENSG00000262879, ENSG00000263020, ENSG00000263063, ENSG00000263096, ENSG00000263126, ENSG00000263212, ENSG00000263293, ENSG00000263307, ENSG00000263370, ENSG00000263627, ENSG00000263809, ENSG00000263884, ENSG00000263934, ENSG00000263963, ENSG00000264066, ENSG00000264070, ENSG00000264187, ENSG00000264300, ENSG00000264431,
ENSG00000264538, ENSG00000264545, ENSG00000264772, ENSG00000264914, ENSG00000264920, ENSG00000264970, ENSG00000265028, ENSG00000265060, ENSG00000265179, ENSG00000265257, ENSG00000265313, ENSG00000265342, ENSG00000265451, ENSG00000265574, ENSG00000265690, ENSG00000265758, ENSG00000265818, ENSG00000265888, ENSG00000266036, ENSG00000266149, ENSG00000266202, ENSG00000266441, ENSG00000266473, ENSG00000266575, ENSG00000266718,
ENSG00000266824, ENSG00000266904, ENSG00000266929, ENSG00000266950, ENSG00000266959, ENSG00000266969, ENSG00000267001, ENSG00000267002, ENSG00000267022, ENSG00000267036, ENSG00000267059, ENSG00000267082, ENSG00000267084, ENSG00000267110, ENSG00000267140, ENSG00000267144, ENSG00000267157, ENSG00000267166, ENSG00000267173, ENSG00000267174, ENSG00000267179, ENSG00000267191, ENSG00000267228, ENSG00000267239, ENSG00000267261,
ENSG00000267265, ENSG00000267268, ENSG00000267278, ENSG00000267280, ENSG00000267282, ENSG00000267299, ENSG00000267303, ENSG00000267312, ENSG00000267314, ENSG00000267321, ENSG00000267322, ENSG00000267334, ENSG00000267335, ENSG00000267336, ENSG00000267340, ENSG00000267348, ENSG00000267360, ENSG00000267375, ENSG00000267385, ENSG00000267395, ENSG00000267416, ENSG00000267422, ENSG00000267432, ENSG00000267436, ENSG00000267446,
ENSG00000267475, ENSG00000267477, ENSG00000267519, ENSG00000267530, ENSG00000267552, ENSG00000267581, ENSG00000267592, ENSG00000267598, ENSG00000267658, ENSG00000267676, ENSG00000267699, ENSG00000267737, ENSG00000267740, ENSG00000267748, ENSG00000267751, ENSG00000267827, ENSG00000267852, ENSG00000267858, ENSG00000267905, ENSG00000267952, ENSG00000267986, ENSG00000267990, ENSG00000268061, ENSG00000268107, ENSG00000268133,
ENSG00000268163, ENSG00000268173, ENSG00000268186, ENSG00000268230, ENSG00000268266, ENSG00000268279, ENSG00000268364, ENSG00000268400, ENSG00000268518, ENSG00000268614, ENSG00000268643, ENSG00000268660, ENSG00000268750, ENSG00000268784, ENSG00000268790, ENSG00000268858, ENSG00000268864, ENSG00000268870, ENSG00000268889, ENSG00000269026, ENSG00000269035, ENSG00000269038, ENSG00000269054, ENSG00000269069, ENSG00000269107,
ENSG00000269110, ENSG00000269118, ENSG00000269139, ENSG00000269153, ENSG00000269307, ENSG00000269388, ENSG00000269403, ENSG00000269469, ENSG00000269476, ENSG00000269514, ENSG00000269533, ENSG00000269590, ENSG00000269749, ENSG00000269859, ENSG00000269921, ENSG00000269954, ENSG00000269961, ENSG00000270024, ENSG00000270069, ENSG00000270136, ENSG00000270177, ENSG00000270316, ENSG00000270332, ENSG00000270344, ENSG00000270393,
ENSG00000270405, ENSG00000270412, ENSG00000270419, ENSG00000270435, ENSG00000270475, ENSG00000270504, ENSG00000270562, ENSG00000270593, ENSG00000270604, ENSG00000270607, ENSG00000270673, ENSG00000270754, ENSG00000270761, ENSG00000270775, ENSG00000270876, ENSG00000270929, ENSG00000270982, ENSG00000271002, ENSG00000271040, ENSG00000271099, ENSG00000271119, ENSG00000271192, ENSG00000271284, ENSG00000271335, ENSG00000271361,
ENSG00000271380, ENSG00000271443, ENSG00000271495, ENSG00000271538, ENSG00000271576, ENSG00000271609, ENSG00000271616, ENSG00000271629, ENSG00000271741, ENSG00000271784, ENSG00000271849, ENSG00000271853, ENSG00000271855, ENSG00000271888, ENSG00000271918, ENSG00000271938, ENSG00000271991, ENSG00000272078, ENSG00000272081, ENSG00000272086, ENSG00000272104, ENSG00000272139, ENSG00000272145, ENSG00000272146, ENSG00000272162,
ENSG00000272172, ENSG00000272192, ENSG00000272195, ENSG00000272205, ENSG00000272259, ENSG00000272269, ENSG00000272273, ENSG00000272277, ENSG00000272282, ENSG00000272384, ENSG00000272410, ENSG00000272438, ENSG00000272459, ENSG00000272502, ENSG00000272523, ENSG00000272524, ENSG00000272525, ENSG00000272556, ENSG00000272562, ENSG00000272617, ENSG00000272645, ENSG00000272647, ENSG00000272657, ENSG00000272662, ENSG00000272663,
ENSG00000272677, ENSG00000272679, ENSG00000272692, ENSG00000272693, ENSG00000272721, ENSG00000272741, ENSG00000272752, ENSG00000272762, ENSG00000272772, ENSG00000272822, ENSG00000272853, ENSG00000272869, ENSG00000272888, ENSG00000272894, ENSG00000272896, ENSG00000272916, ENSG00000272921, ENSG00000272931, ENSG00000272933, ENSG00000272967, ENSG00000272969, ENSG00000272980, ENSG00000272994, ENSG00000273004, ENSG00000273015,
ENSG00000273025, ENSG00000273046, ENSG00000273047, ENSG00000273049, ENSG00000273062, ENSG00000273084, ENSG00000273106, ENSG00000273154, ENSG00000273155, ENSG00000273179, ENSG00000273184, ENSG00000273189, ENSG00000273217, ENSG00000273249, ENSG00000273259, ENSG00000273269, ENSG00000273297, ENSG00000273299, ENSG00000273331, ENSG00000273341, ENSG00000273345, ENSG00000273432, ENSG00000273537, ENSG00000273571, ENSG00000273596,
ENSG00000273628, ENSG00000273654, ENSG00000273674, ENSG00000273677, ENSG00000273701, ENSG00000273724, ENSG00000273734, ENSG00000273784, ENSG00000273796, ENSG00000273908, ENSG00000273998, ENSG00000274086, ENSG00000274259, ENSG00000274269, ENSG00000274322, ENSG00000274430, ENSG00000274605, ENSG00000274740, ENSG00000274760, ENSG00000274775, ENSG00000274798, ENSG00000274855, ENSG00000274874, ENSG00000274922, ENSG00000274934,
ENSG00000275038, ENSG00000275110, ENSG00000275161, ENSG00000275198, ENSG00000275294, ENSG00000275359, ENSG00000275527, ENSG00000275559, ENSG00000275634, ENSG00000275645, ENSG00000275646, ENSG00000275666, ENSG00000275674, ENSG00000275688, ENSG00000275784, ENSG00000275944, ENSG00000275945, ENSG00000276087, ENSG00000276089, ENSG00000276116, ENSG00000276141, ENSG00000276302, ENSG00000276470, ENSG00000276530, ENSG00000276678,
ENSG00000276718, ENSG00000276784, ENSG00000276805, ENSG00000276991, ENSG00000277072, ENSG00000277108, ENSG00000277112, ENSG00000277119, ENSG00000277142, ENSG00000277269, ENSG00000277324, ENSG00000277427, ENSG00000277444, ENSG00000277460, ENSG00000277502, ENSG00000277524, ENSG00000277583, ENSG00000277599, ENSG00000277602, ENSG00000277782, ENSG00000277830, ENSG00000277878, ENSG00000277967, ENSG00000277971, ENSG00000278013,
ENSG00000278050, ENSG00000278077, ENSG00000278106, ENSG00000278144, ENSG00000278200, ENSG00000278400, ENSG00000278404, ENSG00000278526, ENSG00000278773, ENSG00000278822, ENSG00000278922, ENSG00000278951, ENSG00000278952, ENSG00000278973, ENSG00000278986, ENSG00000279014, ENSG00000279021, ENSG00000279029, ENSG00000279036, ENSG00000279044, ENSG00000279048, ENSG00000279063, ENSG00000279069, ENSG00000279073, ENSG00000279086,
ENSG00000279114, ENSG00000279119, ENSG00000279136, ENSG00000279140, ENSG00000279161, ENSG00000279164, ENSG00000279174, ENSG00000279198, ENSG00000279212, ENSG00000279227, ENSG00000279253, ENSG00000279255, ENSG00000279257, ENSG00000279259, ENSG00000279283, ENSG00000279306, ENSG00000279329, ENSG00000279362, ENSG00000279363, ENSG00000279369, ENSG00000279407, ENSG00000279410, ENSG00000279423, ENSG00000279430, ENSG00000279446,
ENSG00000279491, ENSG00000279539, ENSG00000279569, ENSG00000279576, ENSG00000279579, ENSG00000279584, ENSG00000279590, ENSG00000279601, ENSG00000279602, ENSG00000279605, ENSG00000279609, ENSG00000279613, ENSG00000279617, ENSG00000279637, ENSG00000279641, ENSG00000279650, ENSG00000279656, ENSG00000279673, ENSG00000279691, ENSG00000279692, ENSG00000279708, ENSG00000279713, ENSG00000279742, ENSG00000279747, ENSG00000279753,
ENSG00000279781, ENSG00000279799, ENSG00000279809, ENSG00000279838, ENSG00000279840, ENSG00000279859, ENSG00000279865, ENSG00000279879, ENSG00000279886, ENSG00000279901, ENSG00000279930, ENSG00000279988, ENSG00000280032, ENSG00000280035, ENSG00000280040, ENSG00000280046, ENSG00000280057, ENSG00000280129, ENSG00000280132, ENSG00000280152, ENSG00000280158, ENSG00000280160, ENSG00000280161, ENSG00000280177, ENSG00000280186,
ENSG00000280187, ENSG00000280194, ENSG00000280211, ENSG00000280233, ENSG00000280247, ENSG00000280257, ENSG00000280265, ENSG00000280266, ENSG00000280277, ENSG00000280303, ENSG00000280331, ENSG00000280339, ENSG00000280340, ENSG00000280359, ENSG00000280362, ENSG00000280367, ENSG00000280390, ENSG00000280400, ENSG00000280403, ENSG00000280414, ENSG00000280417, ENSG00000280419, ENSG00000280426, ENSG00000280429, ENSG00000280440,
ENSG00000280444, ENSG00000280530, ENSG00000280571, ENSG00000280603, ENSG00000280607, ENSG00000280671, ENSG00000280717, ENSG00000280734, ENSG00000280852, ENSG00000280890, ENSG00000280893, ENSG00000280916, ENSG00000280987, ENSG00000281010, ENSG00000281126, ENSG00000281162, ENSG00000281311, ENSG00000281348, ENSG00000281501, ENSG00000281656, ENSG00000281769, ENSG00000281880, ENSG00000282278, ENSG00000282381, ENSG00000282413,
ENSG00000282502, ENSG00000282508, ENSG00000282682, ENSG00000282728, ENSG00000282827, ENSG00000282836, ENSG00000282840, ENSG00000282870, ENSG00000282922, ENSG00000282988, ENSG00000282995, ENSG00000282996, ENSG00000283023, ENSG00000283117, ENSG00000283142, ENSG00000283143, ENSG00000283189, ENSG00000283196, ENSG00000283201, ENSG00000283208, ENSG00000283228, ENSG00000283229, ENSG00000283251, ENSG00000283277, ENSG00000283299,
ENSG00000283332, ENSG00000283352, ENSG00000283411, ENSG00000283430, ENSG00000283515, ENSG00000283528, ENSG00000283549, ENSG00000283563, ENSG00000283577, ENSG00000283580, ENSG00000283590, ENSG00000283627, ENSG00000283635, ENTPD1-AS1, ENTPD2, ENTPD3, ENTPD3-AS1, ENTPD4, ENTPD5, ENTPD6, ENTPD8, ENTR1, ENTREP3, ENY2, EOGT,
EOLA1, EOLA1-DT, EOLA2, EOLA2-DT, EP300, EP300-AS1, EP400, EP400P1, EPAS1, EPB41, EPB41L1, EPB41L2, EPB41L4B, EPB41L5, EPB42, EPC1, EPC1-AS1, EPC2, EPCAM, EPCIP-AS1, EPDR1, EPG5, EPGN, EPHA2, EPHA3,
EPHA4, EPHA6, EPHA7, EPHB1, EPHB3, EPHB4, EPHB6, EPHX1, EPHX2, EPIC1, EPM2A, EPM2A-DT, EPM2AIP1, EPN1, EPN2, EPN2-AS1, EPN3, EPOR, EPPK1, EPRS1, EPS15, EPS15-AS1, EPS15L1, EPS8, EPS8L1,
EPS8L2, EPS8L3, ERAL1, ERAP1, ERBB2, ERBB3, ERBIN, ERC1, ERCC1, ERCC2, ERCC3, ERCC4, ERCC5, ERCC6, ERCC6L, ERCC6L2, ERCC6L2-AS1, ERCC8, EREG, ERF, ERFE, ERG28, ERGIC1, ERGIC2, ERGIC3,
ERH, ERI1, ERI2, ERI3, ERICH1, ERICH6, ERICH6-AS1, ERLEC1, ERLIN1, ERLIN2, ERMAP, ERMARD, ERMP1, ERN1, ERN2, ERO1B, ERP29, ERP44, ERRFI1, ERV3-1, ERVE-5, ERVK3-1, ESAM-AS1, ESCO1, ESCO2,
ESD, ESF1, ESPL1, ESPN, ESPNL, ESR2, ESRP2, ESRRA, ESS2, ESYT1, ESYT2, ETAA1, ETF1, ETFA, ETFB, ETFBKMT, ETFDH, ETFRF1, ETHE1, ETNK1, ETNK1-DT, ETNK2, ETNPPL, ETS1, ETS2,
ETV1, ETV2, ETV3, ETV4, ETV5, ETV6, EVA1A, EVA1A-AS, EVA1B, EVA1C, EVI5, EVI5L, EVL, EVPL, EVPLL, EWSR1, EXD1, EXD2, EXD3, EXO1, EXO5, EXOC1, EXOC1L, EXOC2, EXOC3,
EXOC3L1, EXOC3L2, EXOC3L4, EXOC4, EXOC5, EXOC6, EXOC6B, EXOC7, EXOC8, EXOG, EXOSC1, EXOSC10, EXOSC2, EXOSC3, EXOSC4, EXOSC5, EXOSC6, EXOSC7, EXOSC8, EXOSC9, EXPH5, EXT1, EXT2, EXTL1, EXTL2,
EXTL3, EXTL3-AS1, EYA3, EZH1, EZH2, EZR, F10, F11-AS1, F11R, F12, F2, F2R, F2RL1, F2RL3, F5, F7, F8, FA2H, FAABTP, FAAH, FAAH2, FAAP100, FAAP20, FAAP24, FABP1,
FABP3, FABP5, FABP5P3, FADS1, FADS2, FADS3, FAF1, FAF2, FAH, FAHD1, FAHD2A, FAIM, FALEC, FAM107B, FAM110A, FAM111A, FAM111A-DT, FAM111B, FAM114A1, FAM114A2, FAM117A, FAM117B, FAM120A, FAM120AOS, FAM120B,
FAM120C, FAM131A, FAM131B, FAM131B-AS2, FAM131C, FAM133B, FAM133GP, FAM135A, FAM138E, FAM13A, FAM13B, FAM149B1, FAM151B, FAM151B-DT, FAM156A, FAM157A, FAM161A, FAM161B, FAM162A, FAM163A, FAM167A, FAM168A, FAM168B, FAM171B, FAM174A,
FAM174A-DT, FAM174B, FAM174C, FAM184A, FAM185A, FAM187A, FAM193A, FAM193B, FAM199X, FAM204A, FAM20B, FAM20C, FAM216A, FAM217B, FAM219A, FAM219B, FAM21EP, FAM220A, FAM221A, FAM222A, FAM222A-AS1, FAM222B, FAM225B, FAM227B, FAM228B,
FAM229A, FAM229B, FAM234A, FAM234B, FAM237B, FAM241A, FAM241B, FAM24B, FAM32A, FAM3A, FAM3B, FAM3C, FAM43A, FAM43B, FAM50B, FAM53A, FAM53B, FAM66B, FAM76A, FAM76B, FAM78A, FAM78B, FAM81A, FAM86B1, FAM86B3P,
FAM86C1P, FAM86DP, FAM86EP, FAM86FP, FAM86GP, FAM86HP, FAM86JP, FAM86MP, FAM8A1, FAM91A1, FAM9B, FAN1, FANCA, FANCB, FANCD2, FANCE, FANCG, FANCI, FANCL, FANCM, FANK1, FAR1, FAR2P2, FARP1, FARP2,
FARS2, FARSA, FAS, FASN, FASTK, FASTKD1, FASTKD2, FASTKD3, FASTKD4, FASTKD5, FAT1, FAU, FAUP4, FAXDC2, FBF1, FBH1, FBL, FBLIM1, FBN1, FBN1-DT, FBN3, FBRS, FBRSL1, FBXL12, FBXL13,
FBXL14, FBXL15, FBXL16, FBXL17, FBXL18, FBXL19, FBXL19-AS1, FBXL2, FBXL20, FBXL22, FBXL3, FBXL4, FBXL5, FBXL6, FBXL7, FBXL8, FBXL9P, FBXO11, FBXO15, FBXO16, FBXO17, FBXO2, FBXO21, FBXO22, FBXO24,
FBXO25, FBXO28, FBXO30, FBXO31, FBXO32, FBXO33, FBXO34, FBXO34-AS1, FBXO36, FBXO38, FBXO4, FBXO41, FBXO42, FBXO44, FBXO45, FBXO46, FBXO5, FBXO6, FBXO7, FBXO8, FBXO9, FBXW11, FBXW2, FBXW5, FBXW7,
FBXW8, FBXW9, FCER1G, FCF1, FCGRT, FCHO1, FCHO2, FCHSD1, FCHSD2, FCSK, FDFT1, FDPS, FDX2, FDXACB1, FDXR, FECH, FEM1A, FEM1B, FEN1, FER, FER1L4, FER1L5, FERMT1, FERMT2, FERMT3,
FERRY3, FGA, FGD2, FGD4, FGD5-AS1, FGD5P1, FGD6, FGF1, FGF11, FGF13, FGF14-AS2, FGF14-IT1, FGF18, FGF2, FGF21, FGF22, FGF8, FGF9, FGFR1, FGFR1OP2, FGFR2, FGFR3, FGFR3P6, FGFR4, FGFRL1,
FGG, FGGY, FH, FHAD1, FHIP1A, FHIP1A-DT, FHIP1B, FHIP2A, FHIP2B, FHIT, FHL1P1, FHL2, FHL3, FHOD1, FHOD3, FIBCD1, FIBP, FICD, FIG4, FIGN, FIGNL1, FIGNL2-DT, FILIP1L, FIP1L1, FIRRE,
FIRRM, FIS1, FITM2, FIZ1, FJX1, FKBP10, FKBP11, FKBP14, FKBP15, FKBP1A, FKBP2, FKBP3, FKBP4, FKBP5, FKBP7, FKBP8, FKBP9, FKBPL, FKTN, FKTN-AS1, FLAD1, FLCN, FLG-AS1, FLII, FLJ13224,
FLJ30679, FLJ33534, FLJ46284, FLNA, FLNB, FLNC, FLNC-AS1, FLOT1, FLOT2, FLRT3, FLT3LG, FLT4, FLVCR1, FLVCR1-DT, FLVCR2, FLVCR2-AS1, FLYWCH1, FLYWCH2, FMC1, FMC1-LUC7L2, FMN1, FMNL1, FMNL2, FMNL3, FMO5,
FMO9P, FMR1, FMR1-AS1, FN1, FN3K, FN3KRP, FNBP1, FNBP1L, FNBP4, FNDC1, FNDC11, FNDC3A, FNDC3B, FNDC4, FNDC5, FNIP1, FNIP2, FNTA, FNTB, FO704657.1, FOCAD-AS1, FOLR1, FOLR2, FOS, FOSB,
FOSL1, FOSL2, FOSL2-AS1, FOXA1, FOXA2, FOXA3, FOXB1, FOXC1, FOXC2, FOXD3, FOXD3-AS1, FOXH1, FOXJ1, FOXJ2, FOXJ3, FOXK1, FOXK2, FOXL1, FOXL2NB, FOXM1, FOXN2, FOXN3, FOXO1, FOXO3, FOXO4,
FOXP1, FOXP2, FOXP4, FOXP4-AS1, FOXQ1, FOXRED1, FOXRED2, FP565171.1, FPGS, FPGT, FPGT-TNNI3K, FRA10AC1, FRAS1, FRAT1, FRAT2, FREM1, FRG1, FRG1-DT, FRG1BP, FRG1CP, FRG1FP, FRG1HP, FRG1JP, FRK, FRMD3,
FRMD4B, FRMD6, FRMD6-AS1, FRMD8, FRRS1, FRS2, FRS3, FRY, FRYL, FSAF1, FSCN1, FSCN2, FSD1, FSD1L, FSIP1, FSIP2, FST, FSTL1, FSTL3, FSTL4, FTCD, FTCDNL1, FTH1, FTH1P29, FTL,
FTO, FTSJ1, FTSJ3, FTX, FUBP1, FUBP3, FUCA1, FUCA2, FUNDC1, FUNDC2, FUOM, FURIN, FUS, FUT1, FUT2, FUT4, FUT5, FUT6, FUT8, FUZ, FXN, FXR1, FXR2, FXYD2, FXYD3,
FXYD4, FXYD5, FXYD6, FYCO1, FYN, FYRD1, FYTTD1, FZD1, FZD2, FZD3, FZD5, FZD6, FZD8, FZD9, FZR1, G2E3, G3BP1, G3BP2, G6PC1, G6PC3, G6PD, GAA, GAB1, GAB2, GABARAP,
GABARAPL1, GABARAPL2, GABBR1, GABBR2, GABPA, GABPB1, GABPB2, GABRA5, GABRB3, GABRE, GABRQ, GAD1, GAD2, GADD45A, GADD45B, GADD45G, GADD45GIP1, GADL1, GAK, GAL, GAL3ST1, GAL3ST4, GALC, GALE, GALK1,
GALK2, GALM, GALNS, GALNT1, GALNT10, GALNT11, GALNT12, GALNT16, GALNT18, GALNT2, GALNT3, GALNT4, GALNT5, GALNT6, GALNT7, GALNT7-DT, GALNTL6, GALR2, GALT, GAMT, GAN, GANAB, GANC, GAPDH, GAPDHP16,
GAPVD1, GAR1, GAR1-DT, GAREM1, GAREM2, GARIN5A, GARNL3, GARRE1, GARS1, GART, GAS1RR, GAS2, GAS2L1, GAS5, GAS6-DT, GASK1B, GASK1B-AS1, GATA1, GATA2, GATA3, GATA4, GATA5, GATA6, GATA6-AS1, GATAD1,
GATAD2A, GATAD2B, GATB, GATC, GATD1, GATD1-DT, GATD3, GATM, GBA1, GBA1LP, GBA2, GBF1, GBX1, GBX2, GCA, GCAT, GCATP1, GCAWKR, GCC1, GCC2, GCC2-AS1, GCDH, GCFC2, GCGR, GCH1,
GCHFR, GCK, GCLC, GCLM, GCM2, GCN1, GCNT1, GCNT2, GCOM1, GCSAML, GCSH, GDAP1, GDAP2, GDE1, GDF1, GDF11, GDF15, GDF5, GDF9, GDI1, GDI2, GDNF, GDPD1, GDPD2, GDPGP1,
GEM, GEMIN2, GEMIN4, GEMIN5, GEMIN6, GEMIN7, GEMIN8, GEN1, GET1, GET3, GET4, GFER, GFI1, GFI1B, GFM1, GFM2, GFOD2, GFOD3P, GFPT1, GFPT2, GFRA1, GFRA2, GGA1, GGA2, GGA3,
GGACT, GGCT, GGCTP1, GGCX, GGH, GGN, GGNBP2, GGPS1, GGT1, GGT7, GGTA1, GH1, GHDC, GHET1, GHITM, GHRHR, GHRL, GHRLOS, GHSR, GID8, GIGYF1, GIGYF2, GIHCG, GIMAP5, GIN1,
GINM1, GINS1, GINS2, GINS3, GINS4, GIPC1, GIPC2, GIPC3, GIPR, GIT1, GIT2, GJA1, GJB1, GJB3, GJC2, GJC3, GK, GK2, GK5, GKAP1, GLA, GLB1, GLB1L, GLCCI1, GLCE,
GLDC, GLE1, GLG1, GLI1, GLI2, GLI4, GLIPR1L1, GLIPR1L2, GLIS1, GLIS2, GLIS2-AS1, GLIS3, GLMN, GLMP, GLO1, GLOD4, GLRA1, GLRA3, GLRX, GLRX2, GLRX3, GLRX5, GLS, GLT8D1, GLT8D2,
GLTC1, GLTP, GLTPD2, GLUD1, GLUD1P2, GLUD1P3, GLUD2, GLUL, GLYCTK, GLYR1, GM2A, GMCL1, GMCL2, GMDS, GMDS-DT, GMEB1, GMEB2, GMFB, GMIP, GMNN, GMPPA, GMPPB, GMPR, GMPR2, GMPS,
GNA11, GNA12, GNA13, GNA15-DT, GNAI2, GNAI3, GNAL, GNAO1, GNAQ, GNAS, GNAT1, GNAT2, GNAZ, GNB1, GNB1-DT, GNB1L, GNB2, GNB4, GNB5, GNE, GNG12-AS1, GNG4, GNG5, GNG7, GNG8,
GNGT1, GNL1, GNL2, GNL3, GNL3L, GNPAT, GNPDA1, GNPDA2, GNPNAT1, GNPTAB, GNPTG, GNRHR2, GNS, GOLGA1, GOLGA2, GOLGA2P5, GOLGA3, GOLGA4, GOLGA4-AS1, GOLGA5, GOLGA7, GOLGA8A, GOLGA8B, GOLGB1, GOLIM4,
GOLM2, GOLPH3, GOLPH3L, GOLT1A, GOLT1B, GON4L, GON7, GOPC, GORAB, GORAB-AS1, GORASP1, GORASP2, GOSR1, GOSR2, GOT1, GOT1-DT, GOT2, GP1BB, GP6, GPAA1, GPALPP1, GPAM, GPANK1, GPAT3, GPAT4,
GPATCH11, GPATCH2, GPATCH2L, GPATCH3, GPATCH4, GPATCH8, GPBP1, GPBP1L1, GPC2, GPC5, GPC6, GPCPD1, GPD1, GPD1L, GPD2, GPER1, GPHA2, GPHN, GPHRA, GPHRB, GPI, GPIHBP1, GPKOW, GPLD1, GPM6B,
GPN1, GPN2, GPN3, GPNMB, GPR107, GPR108, GPR137, GPR137B, GPR137C, GPR146, GPR153, GPR155, GPR157, GPR160, GPR17, GPR176, GPR176-DT, GPR180, GPR19, GPR199P, GPR3, GPR35, GPR37, GPR37L1, GPR39,
GPR63, GPR75-ASB3, GPR85, GPR89P, GPRC5A, GPRC5B, GPRC5C, GPRC5D-AS1, GPRIN1, GPS2, GPSM1, GPSM2, GPSM3, GPT, GPT2, GPX1, GPX2, GPX3, GPX4, GPX8, GRAMD1A, GRAMD1B, GRAMD1C, GRAMD4, GRAP2,
GRB10, GRB2, GRB7, GREB1, GRHL1, GRHL2, GRHPR, GRID2IP, GRIK1, GRIK1-AS3, GRIK4, GRIK5, GRIN1, GRIN2A, GRIN2C, GRIN3A, GRIN3B, GRIPAP1, GRK2, GRK3, GRK3-AS1, GRK4, GRK5, GRK6, GRM1,
GRM2, GRM4, GRM8, GRN, GRPEL1, GRPEL2, GRSF1, GRWD1, GSAP, GSDMA, GSDMB, GSDMD, GSDME, GSE1, GSEC, GSK3A, GSK3B, GSK3B-DT, GSKIP, GSN, GSPT1, GSR, GSS, GSTA4, GSTCD,
GSTK1, GSTM1, GSTM2, GSTM3, GSTM4, GSTO1, GSTO2, GSTP1, GSTZ1, GTF2A1, GTF2A1-AS1, GTF2A2, GTF2B, GTF2E1, GTF2E2, GTF2F1, GTF2F2, GTF2H1, GTF2H2C, GTF2H3, GTF2H4, GTF2H5, GTF2I, GTF2IP12, GTF2IP4,
GTF2IRD1, GTF2IRD1P1, GTF2IRD2, GTF3A, GTF3C1, GTF3C2, GTF3C2-AS2, GTF3C3, GTF3C4, GTF3C5, GTF3C6, GTPBP1, GTPBP2, GTPBP3, GTPBP4, GTPBP6, GTPBP8, GTSE1, GTSE1-DT, GTSF1, GUCA2A, GUCD1, GUF1, GUK1, GULP1,
GUSB, GUSBP1, GUSBP11, GUSBP2, GUSBP5, GVQW3, GXYLT1, GXYLT2, GYG1, GYG2, GYPC, GYS1, GZF1, H1-10, H1-2, H1-3, H1-4, H1-5, H1-9P, H2AC1, H2AC10P, H2AC11, H2AC12, H2AC13, H2AC14,
H2AC15, H2AC16, H2AC17, H2AC20, H2AC21, H2AC25, H2AC4, H2AC6, H2AC7, H2AC8, H2AX, H2AZ1, H2AZ2, H2AZ2-DT, H2BC1, H2BC10, H2BC11, H2BC12, H2BC13, H2BC14, H2BC15, H2BC16P, H2BC17, H2BC18, H2BC21,
H2BC26, H2BC3, H2BC4, H2BC5, H2BC6, H2BC7, H2BC8, H2BC9, H3-3A, H3-3B, H3C1, H3C10, H3C11, H3C12, H3C13, H3C4, H3C6, H3C7, H3C9P, H3P41, H4C1, H4C11, H4C12, H4C13, H4C16,
H4C2, H4C3, H4C4, H4C5, H4C6, H4C8, H6PD, HAAO, HABP4, HACD2, HACD3, HACE1, HACL1, HACL2, HADH, HADHA, HADHB, HAGH, HAGHL, HAGLR, HAL, HAMP, HAND1, HAND2, HAND2-AS1,
HAP1, HAPLN3, HAPLN4, HAPSTR1, HARBI1, HARS1, HARS2, HAS1, HAS2, HASPIN, HAT1, HAUS1, HAUS2, HAUS3, HAUS4, HAUS5, HAUS5-DT, HAUS6, HAUS7, HAUS8, HAVCR2, HAX1, HBA1, HBAP1, HBE1,
HBEGF, HBG2, HBP1, HBS1L, HCCS, HCCS-DT, HCFC1, HCFC1R1, HCFC2, HCG15, HCG18, HCG20, HCG25, HCG27, HCG9, HCK, HCN2, HCN3, HCN4, HCP5, HCRTR1, HDAC1, HDAC10, HDAC11, HDAC11-AS1,
HDAC2, HDAC4, HDAC4-AS1, HDAC5, HDAC6, HDAC7, HDAC8, HDAC9, HDDC2, HDDC3, HDGF, HDGFL2, HDGFL3, HDHD2, HDHD3, HDHD5, HDHD5-AS1, HDIP1, HDLBP, HEATR1, HEATR3, HEATR4, HEATR5A, HEATR5A-DT, HEATR5B,
HEATR6, HEBP1, HEBP2, HECA, HECTD1, HECTD2, HECTD3, HECTD4, HECW1, HECW2, HEG1, HEIH, HELB, HELLS, HELQ, HELZ, HEMK1, HEMK2, HENMT1, HEPH, HERC1, HERC3, HERC4, HERC5, HERC6,
HERPUD1, HERPUD2, HERPUD2-AS1, HES1, HES2, HES4, HES6, HESX1, HEXA, HEXA-AS1, HEXB, HEXD, HEXIM1, HEXIM2, HEXIM2-AS2, HEY1, HEY2, HEY2-AS1, HEYL, HFE, HFM1, HGFAC, HGH1, HGSNAT, HHEX,
HIBADH, HIBCH, HIC1, HIC2, HID1, HIF1A, HIF1A-AS3, HIF1AN, HIF3A, HIGD1A, HIGD2A, HIGD2B, HIKESHI, HILPDA, HILPDA-AS1, HINFP, HINT1, HINT2, HINT3, HIP1, HIPK1, HIPK1-AS1, HIPK2, HIPK3, HIRA,
HIRIP3, HIST1H3B, HIST1H3C, HIVEP1, HIVEP3, HJURP, HJV, HK2, HK2-DT, HKDC1, HLA-A, HLA-C, HLA-DMA, HLA-DRA, HLA-E, HLA-J, HLCS, HLCS-AS1, HLF, HLTF, HLX, HM13, HM13-AS1, HM13-IT1, HMBOX1,
HMCES, HMCN1, HMCN2, HMG20A, HMG20B, HMGA1, HMGA2, HMGB1, HMGB1P5, HMGB2, HMGB3, HMGB3P22, HMGCL, HMGCR, HMGCS1, HMGN1, HMGN2, HMGN3, HMGN3-AS1, HMGN4, HMGN5, HMGXB3, HMGXB4, HMMR, HMOX2
